# A1-7 dorsal oblique muscle cell

Organism: Drosophila melanogaster
Source: FlyBase phenotype annotations (phenotypic class, or the anatomical structure affected)

Any muscle cell (FBbt:00005074) that is part of some A1-7 dorsal oblique muscle (FBbt:00058436).

Genes whose perturbation gives this phenotype (2):
- Chro (Chromator): Chro<17a> (pupal stage) PMID:17540360; Chro<109c> (pupal stage) PMID:17540360
- east (enhanced adult sensory threshold): east<hop-7> (prepupal stage) PMID:17540360

Further genes annotated to more specific terms (14):
- nau (nautilus)
- klar (klarsicht)
- ab (abrupt)
- hoip (hoi-polloi)
- kn (knot)
- dpp (decapentaplegic)
- rho (rhomboid)
- numb (numb)
- insc (inscuteable)
- koi (klaroid)
- Poxm (Pox meso)
- slou (slouch)
- Dr (Drop)
- spdo (sanpodo)

Identifier: FBbt:00000608
Synonyms: A1-7 DO cell
Parent terms: is a dorsal oblique muscle cell; is a A1-7 oblique muscle cell; is a ISN innervated muscle cell of A1-7; part of A1-7 dorsal oblique muscle
Child terms with annotated genes: muscle cell of A1-7 dorsal oblique muscle 1 (6); muscle cell of A1-7 dorsal oblique muscle 2 (4); muscle cell of A1-7 dorsal oblique muscle 3 (5); muscle cell of A1-7 dorsal oblique muscle 4 (5); muscle cell of dorsal oblique muscle 5 (6); abdominal 1 dorsal oblique muscle cell (5); abdominal 2 dorsal oblique muscle cell (7); abdominal 3 dorsal oblique muscle cell (7); abdominal 4 dorsal oblique muscle cell (7); abdominal 5 dorsal oblique muscle cell (7); abdominal 6 dorsal oblique muscle cell (7); abdominal 7 dorsal oblique muscle cell (7)
